Organism: Xenopus tropicalis
Source: Gene Ontology annotations
Aspect: biological process
Evidence codes: IBA biological aspect of ancestor

Genes annotated directly (1):
- rubcnl (RUN and cysteine rich domain containing beclin 1 interacting protein like): involved in, IBA

GO term: autophagosome-endosome fusion
The process in which an autophagosome fuses with an endosome to create an intermediate autophagic organelle called amphisome.
Identifier: GO:0061910
Parent terms: is a vesicle fusion; part of macroautophagy
